Pathway: 5-Hydroxytryptamine degredation
Species: Mus musculus
Database: PANTHER Pathway, Enrichment Map gene sets
Identifier: P04372
Note: members projected from human orthologs

Genes (17):
- Aldh8a1 (aldehyde dehydrogenase 8 family, member A1)
- Aldh1a3 (aldehyde dehydrogenase family 1, subfamily A3)
- Aldh7a1 (aldehyde dehydrogenase family 7, member A1)
- Maob (monoamine oxidase B)
- Aldh2 (aldehyde dehydrogenase 2, mitochondrial)
- Aldh3a2 (aldehyde dehydrogenase family 3, subfamily A2)
- Aldh1b1 (aldehyde dehydrogenase 1 family, member B1)
- Aldh1a2 (aldehyde dehydrogenase family 1, subfamily A2)
- Aldh1a1 (aldehyde dehydrogenase family 1, subfamily A1)
- Aldh9a1 (aldehyde dehydrogenase 9, subfamily A1)
- Aldh3a1 (aldehyde dehydrogenase family 3, subfamily A1)
- Aldh16a1 (aldehyde dehydrogenase 16 family, member A1)
- Il4i1 (interleukin 4 induced 1)
- Aldh1l2 (aldehyde dehydrogenase 1 family, member L2)
- Maoa (monoamine oxidase A)
- Aldh4a1 (aldehyde dehydrogenase 4 family, member A1)
- Aldh1l1 (aldehyde dehydrogenase 1 family, member L1)
